Organism: Dictyostelium discoideum
Source: Gene Ontology annotations
Aspect: biological process
Evidence codes: IBA biological aspect of ancestor; IEA electronic annotation; IMP mutant phenotype

Genes annotated directly (5):
- aarA (hypothetical protein): involved in, IMP (occurs in DDANAT:0000048; part of epithelium-like organization) PMID:22902739
- DDB_G0290305 (hypothetical protein): involved in, IBA
- DDB_G0292664 (hypothetical protein): involved in, IEA
- rapA (Ras GTPase): acts upstream of or within, IMP PMID:25298405
- vinA (vinculin A): involved in, IMP (occurs in DDANAT:0000048; part of epithelium-like organization) PMID:22902739

Further genes annotated to more specific terms (11):
- chcA (clathrin heavy chain)
- talA (hypothetical protein)
- gapA (IQGAP-related protein)
- ctxA (actin binding protein)
- rgaA (IQGAP-related protein)
- lvsA (BEACH domain-containing protein)
- DDB_G0289033 (growth-arrest-specific protein 2 domain-containing protein)
- enlA (actin binding protein)
- mhcA (myosin II heavy chain)
- racE (Rho GTPase)
- DDB_G0267588 (hypothetical protein)

GO term: actomyosin structure organization
A process that is carried out at the cellular level which results in the assembly, arrangement of constituent parts, or disassembly of cytoskeletal structures containing both actin and myosin or paramyosin. The myosin may be organized into filaments.
Identifier: GO:0031032
Synonyms: actomyosin organization; actomyosin structure organisation
Parent terms: is a actin cytoskeleton organization
Child terms with annotated genes: actomyosin contractile ring organization (11)
